Relations of Homo sapiens DHTKD1 in curated interaction databases, through Pathway Commons

DHTKD1 interacts with AARS2 (BioGRID) [PMID 34079125]; ACAD9 (BioGRID) [PMID 32877691]; ANXA5 (BioGRID) [PMID 35831314]; ARHGAP24 (BioGRID) [PMID 36168627]; ARMC1 (BioGRID) [PMID 35831314]; AUH (BioGRID) [PMID 32877691]; BCAR1 (BioGRID) [PMID 33001583]; BMAL1 (IntAct/BioGRID) [PMID 32296183]; BMAL2 (IntAct/BioGRID) [PMID 28514442, 33961781]; C1QBP (BioGRID) [PMID 32877691]; CEP135 (IntAct) [PMID 35709258]; CEP170P1 (IntAct/BioGRID) [PMID 26496610]; CLPP (BioGRID) [PMID 31056398, 32628020]; COX8A (BioGRID) [PMID 34079125]; CS (BioGRID) [PMID 32877691, 34079125]; DENR (IntAct/BioGRID) [PMID 28514442]; DGKG (BioGRID) [PMID 33961781]; DLD (BioGRID) [PMID 26186194, 26344197]; DUS2 (BioGRID) [PMID 35831314]; EEF1A2 (BioGRID) [PMID 35831314]; EML2 (BioGRID) [PMID 35831314]; ESR2 (BioGRID) [PMID 29509190]; FAHD1 (IntAct/BioGRID) [PMID 26186194, 28514442]; GATC (IntAct/BioGRID) [PMID 28514442]; GATD3 (BioGRID) [PMID 32877691].
DHTKD1 interacts with GFUS (BioGRID) [PMID 35831314]; HSPD1 (IntAct/BioGRID) [PMID 29568061]; ICAM1 (IntAct/BioGRID) [PMID 28514442]; IMMP2L (IntAct/BioGRID) [PMID 31617661]; IPO11 (BioGRID) [PMID 33961781]; KIF14 (BioGRID) [PMID 31586073]; MDH2 (BioGRID) [PMID 32877691]; METTL17 (BioGRID) [PMID 32877691]; MGST3 (IntAct) [PMID 29568061]; MMUT (BioGRID) [PMID 35831314]; MORN5 (IntAct/BioGRID) [PMID 28514442]; MRM1 (BioGRID) [PMID 29568061]; MRPL11 (BioGRID) [PMID 32877691]; MRPS26 (BioGRID) [PMID 32877691]; MRRF (BioGRID) [PMID 32877691]; MTG2 (BioGRID) [PMID 32877691]; MTRES1 (BioGRID) [PMID 32877691]; MTRF1L (BioGRID) [PMID 32877691]; NARS1 (BioGRID) [PMID 35831314]; NTRK1 (BioGRID) [PMID 25921289]; PDHA1 (BioGRID) [PMID 34079125]; PDK1 (IntAct/BioGRID) [PMID 29568061]; PGLYRP3 (IntAct/BioGRID) [PMID 26186194, 28514442, 33961781]; PMPCA (BioGRID) [PMID 32877691]; PMPCB (BioGRID) [PMID 32877691].
DHTKD1 interacts with RABEPK (BioGRID) [PMID 35831314]; RHOG (BioGRID) [PMID 31871319]; RIMKLA (IntAct/BioGRID) [PMID 26186194, 28514442]; SSBP1 (BioGRID) [PMID 32877691]; TRAP1 (BioGRID) [PMID 34079125]; TRIM67 (BioGRID) [PMID 36215168]; TRMT61B (IntAct/BioGRID) [PMID 29568061]; TRUB2 (BioGRID) [PMID 32877691]; TSFM (BioGRID) [PMID 32877691]; UNC45B (BioGRID) [PMID 33961781]; VIRMA (BioGRID) [PMID 29507755]; VWA8 (BioGRID) [PMID 32877691]; YBEY (IntAct/BioGRID) [PMID 28514442].